pyrimidine deoxyribonucleotide phosphorylation
Homo sapiens, HumanCyc, ConsensusPathDB

Genes (12):
- CMPK1 (cytidine/uridine monophosphate kinase 1)
- CMPK2 (cytidine/uridine monophosphate kinase 2)
- DTYMK (deoxythymidylate kinase)
- NME1 (NME/NM23 nucleoside diphosphate kinase 1)
- NME1-NME2 (NME1-NME2 readthrough)
- NME2 (NME/NM23 nucleoside diphosphate kinase 2)
- NME2P1 (NME2 pseudogene 1)
- NME3 (NME/NM23 nucleoside diphosphate kinase 3)
- NME4 (NME/NM23 nucleoside diphosphate kinase 4)
- NME5 (NME/NM23 family member 5)
- NME6 (NME/NM23 nucleoside diphosphate kinase 6)
- NME7 (NME/NM23 family member 7)
